LC1F
Homo sapiens, Harmonizome dataset CCLE Cell Line Gene Expression Profiles

A immortal human cell line cell that has the characteristics: Lung Cancer-1/squamous, floating variant, the same patient as RCB0455 LC-1/sq. (Cell Line Ontology, CLO_0050026)

Set type: cell line
Association: gene-cell line associations by differential expression of gene across cell lines
Measurement: gene expression by microarray

High expression (361):
NSD1 RAD51D FOXE1 MAGEA4 GRHL2 SOX2 AOC2 PDCD10 PIGX NXF5 NAP1L2 SELENOI DGKG STEEP1 RSPH6A FAM117B TXNDC2 ABCC1 SPARCL1 FAM201A PHF3 SPAST FAM20B PURB FYTTD1
SEPHS2 GCLM AKAP4 LOC100128840 TMEM116 CIMIP2B LRRC4 TTF2 LALBA SFXN1 FAM170A ZMAT2 ADAM17 NMRAL2P ESRG CSNK1G3 KIAA1671 ACAP2 WFDC10A TFRC UBXN2A PPP1CB PSMD12 GDF3 YIPF4
SEC62 ADH7 FZD10 KLRD1 RNF168 WDR47 RIT1 SENP5 PLA2R1 APRG1 WNT9B ANKRA2 CIMAP2 WDR53 AFM HAS3 CANX NCBP2 HOMER1 B4GALNT1 TRBV24-1 UBE2A KRABD5 GLYAT TRIM40
GBP6 NTRK2 ACTL6A TP63 SRCIN1 ABCA13 XXYLT1 LSG1 ADSS2 SOWAHC JAKMIP3 ZNF280C TSPYL5 SLC52A1 RAB10 ZNF786 MYNN MTERF1 ABCC2 SCT SERPINA2 SLC30A6 RLIM MIMS2 RNF217
SERPINB11 LILRP2 HRG TBCCD1 DIP2B IRF2BPL TAF1B SRFBP1 TRAV20 TDP2 BRD7P3 KPNA2 CYP4F11 GPD2 KIAA1191 SLC30A5 SOST NEFH CTCFL F2RL2 FBXO45 PRSS50 ADAM23 GJD2 RAI1
MAN1A2 AOC3 UBXN7 DVL3 HAP1 DEFB125 MAGT1 TEX19 TOR3A PANX2 RS1 ARAP3 INTS2 TNXB PGBDF CCDC47 RGS6 RBM19 TRIM52 CFAP73 ADAM5 SESN3 GALNT13 RAB18 SRP19
PEX13 NDRG4 SLC7A8 SUSD4 TSSK4 ETF1 VSIG10L TTC23L NCKAP1 HMOX1 PAK2 KCTD13 LOC339685 ATP11B CREG1 DHFR2 LOC100507419 MAPK9 PMCHL1 PSMD11 TKTL2 HTRA3 POLR1A NSUN3 SCAMP1
GSTM3 GAST THUMPD2 NDUFAF7 MANSC1 NXPE3 LMOD2 SMG8 FAF2 ATN1 SDHC DNAJB11 JMY PHC3 PRRG3 SNX31 CRIPT SLC26A1 RUNDC1 ARTN PROX2 RBMXL1 TMEM177 UGT1A8 RFPL1S
ZNF436 ARHGAP26 MEGF9 C9orf50 PTPRT DHRS7C STXBP3 DPYS HORMAD1 ABCC5 PRMT3 SYT5 MCHR2 VCP CFAP100 MASTL TBC1D10B SHPK COA6 PNPO FAM219A ZNF639 PDHA2 CFAP53 LOC253573
NIPSNAP2 ALKBH6 ANKHD1 SAP25 SMC1B SEMA6D HAPSTR1 SCPEP1 PTP4A1 PIGO ALDH3A2 SERINC5 DICER1-AS1 EN2 SIPA1L2 RNF112 DCAF12 SHISA6 ZNF652 CCNA1 HBEGF LOC100507403 FUT5 FLJ30679 NLRP14
DIRAS1 WNT5A SERPINI1 LOC728819 CCPG1 ADSS1 NRIP2 GOLM2 CLEC2L CYSLTR2 RPS6KC1 CAMSAP2 ADRA2C ARHGEF39 PZP SELE SMIM15 HSPA9 ENTPD3 ZNF746 SERTM1 B4GALNT4 TSPEAR-AS2 PRM1 CCDC185
GPR75 PCDH19 LENG9 ATP13A3 HSPA1B C17orf75 KCNA10 SPAM1 PIM3 DTWD2 PRKCH FBRS GSTA1 RGMA ELK4 PRB1 ARG1 CALR3 DRC9 ENPP7 ANKRD40 NCOA3 DOCK6 SDK2 ZDHHC11
USP7 MYADML2 LIN7C TPRG1 WDR44 FMO9P PLTP VCF1 CBY2 GNA13 TRMT61B TRIM65 PURA AKR1B10 QSER1 DSPP FXYD7 GUCY1B1 C3orf49 C1QTNF12 LRP8 DDX1 TPPP2 ALPI TMC1
DESI2 GABRA5 SPAG8 DCUN1D1 MFSD6 SERPINA7 CDX4 ABCB6 XPOT SNORA74A GPAT3 LILRB5 TOM1L1 MERTK ENOX2 BRCA1 PRRC1 UCN3 KRTAP19-3 DHX8 ABHD3 SLC9A9 CNOT6 FATE1 APCS
DMRTA1 GARIN4 CLTC PNMA8B RBIS TAC4 KSR1 SUMO4 KLHL34 ANKRD60 MTMR4

Low expression (264):
ANKS3, FRYL, NUP214, ENDOG, EDF1, FBXW5, OGG1, PF4V1, ZNF654, LOC100506827, ATP5PO, ACTR8, AKR7A2, LOC100507462, CR2, WASHC3, MIGA2, NUBP1, SHARPIN, CAPN6, AKR7A3, SSNA1, CKLF, DMAP1, ABCA11P,
NELFB, PHPT1, KL, RETSAT, MMAA, DPM2, SLC38A4, PRSS35, ACTR1A, ZNF441, NTAN1, LOC284950, LRRC2, KCTD10, C4orf54, URM1, UBE2N, DHDDS, ASB6, ZNF721, INTS12, ADPRS, FHL3, IDH3B, ASMTL,
PABPC5, UPF3A, BNIP1, CZIB, ILK, HESX1, MRPL39, NDUFA12, NNT, MFSD12, ARL6IP4, PTRH1, ST18, NDUFS7, DNLZ, GPS2, LRPAP1, GRM7, CGGBP1, PXMP2, STX18, ATP5F1D, BBLN, ANKRD13A, CTNNBIP1,
EXOC2, TBC1D25, GNG5, ZCCHC3, UBOX5, COQ4, ARFRP1, PCBP2, PDE6H, LOC100130987, BRK1, SH2D1B, MRGPRF, TCAIM, HDAC6, ST6GALNAC6, USP4, MED8, MT4, MTCH2, MED22, CAPZB, MAP2K2, WDR13, SNAPC4,
ATG16L2, MED16, RLIG1, FN3K, GPAM, NUDT6, PARK7, OGFOD3, DGAT1, MUL1, TRNAU1AP, ATP6V1H, MOGAT3, LCNL1, C9orf78, UCK1, KLHL17, ZNF22, APCDD1L, MAGEB18, TBC1D2B, PNKD, ANAPC2, PMPCA, C8orf34,
UBE2J2, RASSF1, IVD, ECHDC1, TMEM107, ZNF708, CIZ1, TTC31, VPS29, TARS1, ADD1, MRPL54, GNPTG, GLRA3, PPT2, WASHC4, HIGD1A, PSMB7, C1orf159, SCLT1, AHDC1, UXT, KRABD4, PRDM4, GIT2,
YJU2, MRPL15, NRL, RPL22, INPP5E, OCIAD1, MTMR14, UQCR10, TRAF2, HCFC2, IDI1, VPS28, INO80C, MTTP, F10, NUDT4, NT5DC3, C3orf38, LRRC63, MAD2L2, GORASP1, METTL21C, ADAMDEC1, ACTC1, RIGI,
NTNG1, CHRAC1, CLK3, CLDN14, SEC11A, KREMEN2, HTN1, METTL25, SLC13A1, ECRG4, PNRC2, DGCR11, SLC25A3, REXO4, PSG4, C4orf33, LOC100506530, RYR3, CRYZL1, ARL6IP5, AMIGO3, CRADD, SLC7A6OS, HECW1-IT1, MTRES1,
SPATA45, TINF2, HORMAD2, MMP25, PRADC1, MYOG, PCDHGB7, CSRNP1, ANAPC15, KIAA0825, RBM17, PCBP4, ITGB3BP, STRIP2, NFKB1, PHETA1, PFKL, PSTK, SKIDA1, ANAPC7, NECAP2, CDC16, GDAP1L1, ASB5, GAK,
MT1G, QNG1, BPHL, ZNF700, TMEM39B, HTT, PLSCR1, TRMT2A, OCEL1, HSF1, SPOUT1, TUBGCP2, CELA3B, HNRNPDL, MECR, ZBTB34, CRBN, IGLV2-14, AXDND1, RIPK1, VPS26C, ZNF575, HMGCL, GLB1L, PLEKHJ1,
SLC35A1, DKK2, RABGEF1, SPAG4, ELP6, HOTAIR, IL22RA2, EMC9, KIN, HHLA2, XPNPEP1, AIP, UPRT, PRTN3
